microRNA set: VPS13D
Species: Homo sapiens
Database: miEAA, NPInter mature

microRNAs (13):
hsa-miR-199a-3p, hsa-miR-1253, hsa-miR-4277, hsa-miR-765, hsa-miR-342-3p, hsa-miR-4314, hsa-miR-143-3p, hsa-miR-1197, hsa-miR-365a-3p, hsa-miR-199b-3p, hsa-miR-22-3p, hsa-miR-4270, hsa-miR-604
